Lump on thigh
Homo sapiens, DisGeNET, all sources

UMLS: C0558920
Class: Sign or Symptom

Score below 0.1, mostly text-mined (6):
CREBBP, MME, KDM2A, CIC, WWTR1, BCORL1
